Disease: Systemic Candidiasis
Species: Rattus norvegicus
Database: Rat Genome Database disease ontology annotations
Identifier: DOID:9005254
Synonyms: Systemic candida infections
Parent terms: is a systemic mycosis; is a candidiasis
Evidence codes: ISO sequence orthology

Genes annotated directly (2):
- Mpo (myeloperoxidase): severity, ISO PMID:12085336
- Tnf (tumor necrosis factor): ISO PMID:11562071
